Organism: Homo sapiens
Source: miEAA, miRPathDB GO Biological process mature

microRNAs (2):
- hsa-miR-18a-5p
- hsa-miR-490-5p

microRNA set: regulation of lung blood pressure
